# GO0000989 transcription factor binding transcription factor activity

Organism: Mus musculus
Source: miEAA, miRWalk GO mature

microRNAs (4):
mmu-miR-758-3p, mmu-miR-340-5p, mmu-miR-24-3p, mmu-miR-26a-5p
